DUSP6
Homo sapiens, Harmonizome dataset Pathway Commons Protein-Protein Interactions

dual specificity phosphatase 6. The protein encoded by this gene is a member of the dual specificity protein phosphatase subfamily. These phosphatases inactivate their target kinases by dephosphorylating both the phosphoserine/threonine and phosphotyrosine residues. They negatively regulate members of the mitogen-activated protein (MAP) kinase superfamily (MAPK/ERK, SAPK/JNK, p38), which are associated with cellular proliferation and differentiation. Different members of the family of dual specificity phosphatases show distinct substrate specificities for various MAP kinases, different tissue distribution and subcellular localization, and different modes of inducibility of their expression by extracellular stimuli. This gene product inactivates ERK2, is expressed in a variety of tissues with the highest levels in heart and pancreas, and unlike most other members of this family, is localized in the cytoplasm. Mutations in this gene have been associated with congenital hypogonadotropic hypogonadism. Alternatively spliced transcript variants have been found for this gene. [provided by RefSeq, Jan 2014] (NCBI Entrez Gene Database, 1848)

Link: http://www.ncbi.nlm.nih.gov/gene/1848
Set type: interacting protein
Association: protein-protein associations from low-throughput or high-throughput protein-protein interaction data
Measurement: association by data aggregation

Genes (13):
- CAND1 (cullin associated and neddylation dissociated 1)
- HNF1A (HNF1 homeobox A)
- HNF4A (hepatocyte nuclear factor 4 alpha)
- MAPK1 (mitogen-activated protein kinase 1)
- MAPK14 (mitogen-activated protein kinase 14)
- MAPK3 (mitogen-activated protein kinase 3)
- MAPK7 (mitogen-activated protein kinase 7)
- MDFI (MyoD family inhibitor)
- SRPK1 (SRSF protein kinase 1)
- TEX11 (testis expressed 11)
- TGFBR1 (transforming growth factor beta receptor 1)
- UBC (ubiquitin C)
- ZNF212 (zinc finger protein 212)
